Organism: Mus musculus
Source: Alliance of Genome Resources disease annotations
Evidence codes: IEA electronic annotation; TAS traceable author statement

Associated genes (1):
- Aga (aspartylglucosaminidase): implicated, TAS (Aga<tm1Pltn>) PMID:9425233; TAS (Aga<tm1Vk>) PMID:8946839 | implicated via orthology, IEA based on AGA (Hsa)

Disease: aspartylglucosaminuria
A lysosomal storage disease that is characterized by delayed speech at 2-3 years of age, has material basis in mutations in the AGA gene that result in the absence or shortage of the aspartylglucosaminidase enzyme in lysosomes, preventing the normal breakdown of glycoproteins.
Identifier: DOID:0050461
Synonyms: AGA deficiencies; AGA deficiency; AGU; aspartylglucosamidase (AGA) deficiency; aspartylglucosamidase deficiencies; aspartylglucosamidase deficiency
Parent terms: is a lysosomal storage disease
